impaired macrophage phagocytosis
Mus musculus, Mouse Genome Informatics, Mammalian Phenotype annotations of single-gene genotypes

reduced ability of macrophage phagocytic cells to internalize particulate matter

Identifier: MP:0001798
Synonyms: decreased macrophage phagocytosis
Parent terms: is a abnormal macrophage physiology; is a abnormal vesicle-mediated transport

Genes whose perturbation gives this phenotype (48):
- Tgm2 (transglutaminase 2, C polypeptide): Tgm2<tm1Gml>/Tgm2<tm1Gml> PMID:16691213
- Abca1 (ATP-binding cassette, sub-family A member 1): Abca1<tm1Jdm>/Abca1<tm1Jdm> PMID:10878804; Abca1<tm1Jdm>/Abca1<tm1Jdm> PMID:16691213
- Mfge8 (milk fat globule EGF and factor V/VIII domain containing): Mfge8<tm1Osa>/Mfge8<tm1Osa> PMID:15155946; Mfge8<Gt(KST227)Byg>/Mfge8<Gt(KST227)Byg> PMID:15834428; Mfge8<Gt(KST227)Byg>/Mfge8<Gt(KST227)Byg> PMID:16195353
- Tmem268 (transmembrane protein 268): Tmem268<em1Cheyy>/Tmem268<em1Cheyy> PMID:38730209
- Hck (Hck proto-oncogene, Src family tyrosine kinase): Hck<tm1Hev>/Hck<tm1Hev> PMID:8125254
- Cd44 (CD44 antigen): Cd44<tm1Mak>/Cd44<tm1Mak> PMID:11935029
- Lgals3 (lectin, galactose binding, soluble 3): Lgals3<tm1Poi>/Lgals3<tm1Poi> PMID:18202191
- Marco (macrophage receptor with collagenous structure): Marco<tm1Ktry>/Marco<tm1Ktry> PMID:15263032
- Capg (capping actin protein, gelsolin like): Capg<tm1Djk>/Capg<tm1Djk> PMID:11514591; Capg<tm1Djk>/Capg<tm1Djk> PMID:14573680
- Trem2 (triggering receptor expressed on myeloid cells 2): Trem2<em2Bwef>/Trem2<em2Bwef> PMID:28559417
- Fasl (Fas ligand): Fasl<gld>/Fasl<gld> PMID:15096538
- Rasa4 (RAS p21 protein activator 4): Rasa4<tm1Ywh>/Rasa4<tm1Ywh> PMID:16041389
- Clec4n (C-type lectin domain family 4, member n): Clec4n<tm1.2Mgne>/Clec4n<tm1.2Mgne> PMID:24343653
- Mex3b (mex3 RNA binding family member B): Mex3b<tm1.2Mbld>/Mex3b<tm1.2Mbld> PMID:24803656
- Csf2ra (colony stimulating factor 2 receptor, alpha, low-affinity (granulocyte-macrophage)): Csf2ra<em1Szut>/Csf2ra<em1Szut> PMID:35043685
- Mapkapk2 (MAP kinase-activated protein kinase 2): Mapkapk2<tm1Mgl>/Mapkapk2<tm1Mgl> PMID:11971016
- Trpv2 (transient receptor potential cation channel, subfamily V, member 2): Trpv2<tm1Mijc>/Trpv2<tm1Mijc> PMID:20118928
- Sh3bp2 (SH3-domain binding protein 2): Sh3bp2<tm1Rtpl>/Sh3bp2<tm1Rtpl> PMID:25705883
- Coro1a (coronin, actin binding protein 1A): Coro1a<tm1Jpie>/Coro1a<tm1Jpie> PMID:17632055
- Lyst (lysosomal trafficking regulator): Lyst<bg-5Btlr>/Lyst<bg-5Btlr>; Lyst<bg-5Btlr>/Lyst<+>
- Anxa1 (annexin A1): Anxa1<tm1Rjf>/Anxa1<tm1Rjf> PMID:12475898
- Siglec1 (sialic acid binding Ig-like lectin 1, sialoadhesin): Siglec1<tm1Croc>/Siglec1<tm1Croc> PMID:22851711; Siglec1<tm2.1Croc>/Siglec1<tm2.1Croc> PMID:22851711
- Muc5b (mucin 5, subtype B, tracheobronchial): Muc5b<tm1.2Evns>/Muc5b<tm1.2Evns> PMID:24317696
- Ptx3 (pentraxin related gene): Ptx3<tm1Mant>/Ptx3<tm1Mant> PMID:12432394
- Tnf (tumor necrosis factor): Lta/Tnf<tm1Eug>/Lta/Tnf<tm1Eug> PMID:9834074
- Atm (ataxia telangiectasia mutated): Atm<m5Btlr>/Atm<m5Btlr>
- Il36g (interleukin 36G): Il36g<tm1Lex>/Il36g<tm1Lex> PMID:28176791
- Cebpb (CCAAT/enhancer binding protein beta): Cebpb<tm1Kish>/Cebpb<tm1Kish> PMID:7530603
- Fcgr1 (Fc receptor, IgG, high affinity I): Fcgr1<tm1Hoga>/Fcgr1<tm1Hoga> PMID:11911823
- Clic4 (chloride intracellular channel 4): Clic4<tm1.1Yus>/Clic4<tm1.1Yus> PMID:22474389
- Ier3 (immediate early response 3): Ier3<tm1Mxw>/Ier3<tm1Mxw> PMID:19923449
- Ticam1 (TIR domain containing adaptor molecule 1): Ticam1<tm1Aki>/Ticam1<tm1Aki> PMID:22649252
- Nod2 (nucleotide-binding oligomerization domain containing 2): Nod2<tm1Flv>/Nod2<tm1Flv> PMID:19139201
- Fcer1g (Fc receptor, IgE, high affinity I, gamma polypeptide): Fcer1g<tm1Rav>/Fcer1g<tm1Rav> PMID:8313472; Fcer1g<tm1Tks>/Fcer1g<tm1Tks> PMID:9739057
- Cd209b (CD209b antigen): Cd209b<tm1Anjm>/Cd209b<tm1Anjm> PMID:15583012; Cd209b<tm1.1Cfg>/Cd209b<tm1.1Cfg> PMID:31998663
- Timd4 (T cell immunoglobulin and mucin domain containing 4): Timd4<tm1Wouy>/Timd4<tm1Wouy> PMID:20421466; Timd4<tm1Osa>/Timd4<tm1Osa> PMID:22723547
- Lta (lymphotoxin A): Lta/Tnf<tm1Eug>/Lta/Tnf<tm1Eug> PMID:9834074
- Cd36 (CD36 molecule): Cd36<tm1Frm>/Cd36<tm1Frm> PMID:16061696
- Scarf1 (scavenger receptor class F, member 1): Scarf1<tm1Tkms>/Scarf1<tm1Tkms> PMID:23892722
- Pla2g5 (phospholipase A2, group V): Pla2g5<tm1Jarm>/Pla2g5<tm1Jarm> PMID:16407308
- Spic (Spi-C transcription factor (Spi-1/PU.1 related)): Spic<tm1.1Kmm>/Spic<tm1.1Kmm> PMID:19037245; Spic<tm1Kmm>/Spic<tm1Kmm> PMID:19037245
- Ighg2c (immunoglobulin heavy constant gamma 2C): Ighg2c<em2Wliu>/Ighg2c<em2Wliu> PMID:35133976
- Plcg2 (phospholipase C, gamma 2): Plcg2<em1Msasn>/Plcg2<em1Msasn> PMID:34254352
- Pgap3 (post-GPI attachment to proteins 3): Pgap3<tm1.1Ymra>/Pgap3<tm1.1Ymra> PMID:23864655
- Cd93 (CD93 antigen): Cd93<tm1Mbo>/Cd93<tm1Mbo> PMID:15004139
- Nckap1l (NCK associated protein 1 like): Nckap1l<m1Iri>/Nckap1l<m1Iri> PMID:19015308
- Grk6 (G protein-coupled receptor kinase 6): Grk6<tm1.1Mca>/Grk6<tm1.1Mca> PMID:23443560
- Fcgr3 (Fc receptor, IgG, low affinity III): Fcgr3<tm1Jsv>/Fcgr3<tm1Jsv> PMID:8769481
